Organism: Homo sapiens
Source: DisGeNET, all sources
Class: Sign or Symptom

Score 0.3 or more (1):
RSPH4A

Score below 0.1, mostly text-mined (18):
HDC, HRH1, IL4, CXCL8, CRH, DMBT1, NRG1, IFNG, IL3, IL6, RNASE3, STAT3, VEGFA, IL17D, IL33, IL27, COPD, ECSCR

Disease: Nose symptoms
UMLS: C0231918
